interleukin-33 receptor binding
Rattus norvegicus, Gene Ontology annotations

Binding to an interleukin-33 receptor.

Identifier: GO:0002112
Parent terms: is a cytokine receptor binding
Aspect: molecular function
Evidence codes: ISO sequence orthology

Genes annotated directly (1):
- Il33 (interleukin 33): enables, ISO
